Organism: Mus musculus (genes given as human orthologs)
Source: Harmonizome dataset Allen Brain Atlas Adult Mouse Brain Tissue Gene Expression Profiles
Set type: tissue
Association: gene-tissue associations by differential expression of gene across tissues
Measurement: gene expression by in situ hybridization

High expression (677):
WIF1, NPFF, PUS7, HOXA2, WT1, SNX3, SLC6A16, CAPNS1, OAT, TAGLN2, RBMS3, SH2D4A, VIT, MGAT4A, PSMF1, A4GALT, PLIN2, MGAM, NTRK3, FZD10, KCNA5, NSDHL, PARN, USP22, PACSIN3,
CHRNB1, NCAPH2, HOXB2, TASL, TXN, FARSB, MSMO1, PANX1, POMGNT2, ELP3, PHOX2B, HYPK, ACP1, FUNDC1, AGTPBP1, SEMA6D, CUL4B, TLR7, LRRC8E, FAAP20, UHMK1, ATP9B, TAAR9, LCMT2, CREB3L2,
SYF2, IZUMO1R, MIER3, ANKRD6, CFDP1, PTOV1, ZBTB4, MPP1, KLHL34, FASN, LEPROT, ZFHX4, MAPK11, ZFTRAF1, SEC23A, C1orf53, HOXB5, GPER1, PIRT, SUCNR1, ASB2, NOP10, ZNF827, AKR1B1, UBXN7,
MVK, TM2D1, STAB2, CACUL1, AZIN2, MICOS10, VAT1, EIF3D, MAN1B1, RNF215, CLEC1A, LRP1B, GAB2, UCHL1, NLRP3, INSRR, UBFD1, PTPN7, TBX6, RPL23, GPRASP1, ZNF251, KCNJ14, LMX1A, CIB4,
EXOC5, EHD4, ABHD12, CPEB1, RABAC1, AP3S2, NDUFA8, NFATC2IP, GAL, MVD, UNC93A, LRRC34, RCL1, KDM2A, STX2, COL8A1, MAB21L2, HOXC4, SLC13A4, ZNF516, PIGT, CCDC178, PRPF3, NPR3, PARG,
PSMB6, LOC100132146, ING1, WFDC8, LIG1, BMPR1B, PRDX6, ANTKMT, CDADC1, SUCLG1, ITGB1, RHCG, SREBF2, UPF3A, SAT2, SCOC, SLC18A3, CNDP2, ALDH1A2, GPR139, VRTN, SYNC, WFIKKN1, PNPT1, MMUT,
EXOG, CST11, AP1G1, PKD1L2, NUDT18, OSTC, TAF12, EXOC1, EIF1B, ZMYM4, IFT46, SNX32, TNFSF8, AP3B1, SMIM23, CNTFR, BMX, PACRG, GPI, IER3IP1, YWHAZ, PSEN1, SNX22, NUS1, HAUS1,
TXNRD3, NDRG2, CPT1A, PAX4, TSPAN31, SMARCAL1, HVCN1, WDFY2, ABCC8, PSMD12, SLC35B1, ARL8A, PIKFYVE, USP33, GYG1, MAP4K5, ZDHHC2, ACAT1, PROS1, GNS, CPSF2, DNTTIP1, FN1, PTGR2, SIGLEC9,
CD46, SHOC2, MMAA, OPHN1, MRPL19, COPS6, DPYSL3, BICD1, FAM53C, TMEM35A, LRRIQ4, FAIM, FIMP1, IGDCC4, CLINT1, FZR1, LCN6, C18orf32, CHCHD4, GSTO1, SARAF, LASP1, ZFX, BCHE, TBC1D5,
ITGA11, ZC3H6, NKAIN3, KBTBD2, ATG14, DYNC1I1, SYNRG, PSMD1, VPS37B, PGD, SLC4A2, POGLUT1, BPIFB2, IFT74, SLIT2, MDC1, H1-8, AOC2, SLC35E3, LNPK, ALOX5, INTS11, ASCC1, C1QTNF9B, HSPB1,
ACTN2, DMAC2L, TMPRSS11F, ASAH1, ATG4B, NAGK, SLC5A7, PMM1, SACK1E, COG5, ZBBX, LRSAM1, CCDC154, HIPK4, NPFFR2, AGPAT2, TMEM43, SLC39A6, ZNF786, RAB22A, LCN10, LFNG, GPATCH2L, DEGS1, LHFPL2,
KL, WDR77, SKP2, IDH1, TPD52L2, C1GALT1C1, ARF5, GTF2B, GPR150, FLOT2, FOXO4, LAX1, KRT32, MTOR, MAFG, DNAJB7, KLHL14, METTL27, ALOX12B, MAD1L1, GPR176, ANXA2, URGCP, ZNF76, H1-2,
MAPK3, HYAL2, PCSK7, PCDHGB1, TMEM216, KMT5A, NTRK1, BANF2, LAYN, CORO2A, NPLOC4, TAFAZZIN, KIRREL2, POLDIP2, NRP2, NYNRIN, MOV10L1, UCKL1, ATP1B4, CDKN2D, FDPS, GPSM3, MRPS33, ANKRD55, GABRR2,
PNMA8B, PRR32, ATF6, PTDSS1, RPGRIP1L, VPS41, ATP13A2, TBK1, SERPINA3, RHOA, C5AR1, CFAP36, ALG2, ENKUR, NCOA7, REPS1, SEC24C, PPT1, TRPV1, NUP98, ADGRF1, CLN8, RLIG1, CACNA2D4, UBAP2,
ST8SIA4, BET1, DRC10, YIF1A, HOXC6, AVL9, TEFM, PDE3B, PRPH, RUVBL1, MOB4, CLCA4, IP6K1, CYB5R1, RHOV, VSX2, MOCS2, CIDEC, COL4A2, UTS2B, LRRC58, NUDT11, IRAK4, PLAA, PRDM14,
HIGD1A, IDO1, RET, HELT, MYDGF, GGNBP2, F11, PDIA5, SLURP1, ACSL3, CBY2, PTPRA, LOC728392, DDX49, MMP27, ZNF773, TIMD4, APC2, FOXK2, FAM217A, UNCX, GPBP1L1, HOXA3, IZUMO1, NUDCD1,
GFRA3, FADS3, DHX37, SLC39A12, SRP14, HDHD3, CIBAR1, NAA25, SPEN, COMMD8, AIF1, SLC5A6, UBE2G2, FGFR1, EMD, PCSK4, APEH, KRT35, C2CD2, ZNF688, NEK9, LMO2, RGN, MAP2K2, CRISPLD2,
TMEM87B, METTL26, SPOCK2, KLHL18, SLC7A11, GREB1L, DSTN, RTCB, MPHOSPH8, MLLT11, KLKB1, HEXA, LGALS1, PAFAH1B3, TM9SF2, ACACA, FAM234A, YWHAE, EEF1AKMT1, GFRAL, HSPB6, RUSF1, DYNLT2B, NMU, TAS2R4,
ADSS2, CDC42BPB, TBC1D19, ZFTA, TUBB1, LIMS1, NOL10, TSSC4, RTRAF, CCDC47, JAG2, SMS, CAMTA1, GALNT15, EIF5, SCTR, NDUFAF1, SCN9A, CAPRIN1, RIT2, GLT1D1, SEMA3D, MTHFD2L, IL15RA, SLC38A12,
CXCL3, LRRC14, TNS1, RACK1, AP2A2, PGF, ETV3, BEAN1, SCGN, GREM2, CD55, URM1, ACSL1, RPL12, PPIL1, ANGPTL6, IPO8, MPND, TSPYL5, KIF3A, CEP120, DISP2, SNRNP40, IL12RB1, HOXA4,
CLCN3, PEX11B, S100A10, SLC25A18, CST5, CDON, DNAAF9, SNX19, AGPAT4, RBIS, DCAF4, CLTC, MYPOP, PCDHA7, TPRG1L, C12orf43, EMC8, DBH, USP5, RAB2A, ANKRD60, GPRIN2, USP29, UCK1, MTRF1L,
GORASP2, OLIG3, SPCS2, ADGRV1, GGN, NUCB1, CLCN5, WDR89, UXT, ARHGEF10L, DTNA, KMT2A, AIFM2, SNRPD3, ADAP2, NEURL4, SCML4, CDA, STX16, ARMCX5, REM1, TMEM107, BHMT2, RPS26, BIVM,
C1orf216, CELSR1, MARCHF8, NINJ1, SUPT3H, TXNL4B, OR10C1, DNAJC25, MCTS1, TRAPPC4, PARVA, TRMT112, SSR2, TSC22D2, LOXL2, IGFBP3, MPZ, FZD4, C19orf44, EIF2S3, BSDC1, TRAF3, CHEK2, LOC101929469, SPG11,
DENND3, MAP4K4, FECH, RELB, SLC34A1, CLTB, ADCYAP1, CACNA1B, CEACAM1, ISOC1, FUT4, ZFP1, FBXO31, CDC14B, ARFGEF3, HOXB3, SLC9D1, PFN1, PFKFB3, C20orf96, F7, CD3E, IHO1, TM4SF4, HNRNPC,
FOXI2, SCRIB, ZIC3, RAB7B, CENPP, TEX11, NDUFA7, MAVS, EIF3K, AMN1, IKZF2, ATE1, FGFR3, SPINT4, TYMP, GNAI3, CHMP2A, RAN, XPNPEP2, PLEKHM1, SLC6A15, RCN2, TSHB, A2M, MYO7A,
FAM120A, EP300, UTP14A, PENK, PTBP2, ABCC9, LMO4, HOXA5, TTC33, LAPTM4B, UBXN11, RHBDF1, ACLY, FAM170B, COG7, PTPN9, LRRC14B, DNAJC9, IQCF5, CYTH3, PLEKHB2, DAO, GHR, P4HTM, TARM1,
DNTTIP2, BARX1, CFAP43, SPATC1L, ID1, PPIL6, GEMIN5, POR, FAM170A, COP1, ARL14EP, LTN1, CBFB, ADGRG4, CLDND1, HMGCLL1, RCAN3, RAC3, AGBL1, SYCP3, CELF4, RAB3A, MSGN1, KLF1, KCP,
SRSF2, TBX20

Low expression (580):
MED27, LMBR1, INCA1, ZCWPW1, GYPC, TEX13A, POLR1G, NPEPPS, KMT5B, TMEM168, NXT1, DARS2, CDC42EP1, TMEM71, OR1B1, JADE1, NONO, KIAA1191, AIRIM, NUP42, FMO2, DCAKD, ARAF, ASPH, LTV1,
CD86, ACOXL, NABP2, RHOU, TMEM174, PADI6, SACK1G, SCLY, AMACR, MELTF, KRAS, UPB1, KDM3A, YIPF5, MMADHC, AGXT, BROX, KCNK10, ALDH3A2, RNFT1, ISCA1, GAST, ABRAXAS1, COMMD3, COG2,
BHLHA15, SNRNP70, BCO1, APIP, ANXA13, AZGP1, DEGS2, ZNF169, HRAS, CORT, MRPL36, PLCL2, ALG8, RNF180, MMP12, NUDC, MEGF6, B3GNT3, GAL3ST1, ECHDC1, RMND1, EMC3, REXO2, CTSA, FGB,
SLC15A2, MCOLN2, PROM2, TUBG2, CHAC2, STIM1, CENPM, TAGAP, BTBD6, MRPS31, COASY, ITGAV, PDC, CDK12, UPP2, TDRD3, CYP3A5, PLEKHF1, DENND1C, CCDC198, C17orf58, MPRIP, GBP7, MLYCD, DNAJB11,
UBE2I, ZNF275, LEMD2, WDR26, C6orf47, CALHM2, WDR45B, GNL3, XCR1, TMEM161B, CD40, SPRED1, CBX2, RNASE12, UBP1, STAMBP, SAR1A, RMI1, DAP3, XXYLT1, NIPAL2, PHLDA1, R3HDM2, SLC16A9, MRPL30,
TERT, HGFAC, NEIL3, LITAF, TMT1B, ZNF473, FLCN, ELL, KRT13, LIPK, MRPS16, GGT7, FAHD1, ZFAND6, ACP2, ZNF436, LMCD1, TSSK2, ING2, RCE1, ACSS1, MICAL2, LYRM2, EDF1, NLE1,
EPHA5, TRIM40, CGRRF1, UBL7, BPIFB4, NCBP3, SYS1, NTMT1, C1QTNF7, UBE2H, PLPPR5, HEATR1, ARHGEF2, PRKRIP1, MPG, BANK1, SLC39A13, CHP2, CNOT10, AJUBA, MTFR1L, MCCC2, FBLIM1, POLE3, ANXA10,
WASHC3, ZPR1, KRIT1, ABRA, CCNB1, POGLUT2, NANP, CAAP1, VCF1, APPBP2, GNB1, MED13L, LUC7L, MYF6, AMBN, APOC4, CTC1, BLOC1S3, MTIF2, MAN1A2, PAFAH1B2, ENOX1, C9orf78, PSPH, CLIC3,
XPO1, TLCD4, BORCS7, RSF1, DHX32, FANCI, RRP7A, IRAK1BP1, MAK16, SH3GL2, B3GAT1, SH3RF2, GTF2H1, CCDC110, C11orf96, ZNF644, FAM20B, ARHGAP45, IL1RAP, PLA2G2E, VSIG4, HNRNPLL, TMC8, FAM167B, C6orf62,
SRRT, PEX3, GGA1, CFAP95, C11orf24, AEBP2, PHAF1, MAD2L2, CORO1B, CPT1B, NOP16, GPR34, FEZF2, FNDC7, SMPD2, INTS4, PRPF19, PTPRN2, TRAFD1, MADD, SMPD4, ZCCHC9, WIPF1, ERN1, CD7,
GFOD1, XRCC6, UHRF1, CORO1A, RPAIN, NFE2, CCDC158, TMEM17, TMEM116, LDHC, RGMB, MOCS3, VPS37C, OR4B1, ARFGAP1, ARFGAP3, PRR14L, ARG1, RITA1, CREB3, SSR3, POFUT3, REEP3, ZNF287, TARS1,
RRH, F3, ENAM, ENG, LOXL3, ISG20, YIPF4, CCDC157, TRIR, CAND2, SDHC, NRAP, C15orf40, NUDT1, SHMT1, HOOK2, MDFI, BSPRY, MTG2, AKAP10, DDX41, MICOS13, DGKK, PLSCR1, GRAMD1A,
FUBP1, SH3BP2, VMAC, ANAPC1, KY, GPAT2, MEF2D, GAMT, TAF3, TUFT1, BKGD, DHX34, SPP2, SMTNL1, CWC15, LIPN, UBE2M, ASPNAT, ATP6V0D1, E2F1, FBXO32, LTB4R, TRIT1, ZNF14, GABRA5,
RPA3, MAU2, GLE1, ERCC3, TRMT10C, BLK, MRPL16, IL2RA, CRYBG1, GSTM5, RPS15, METTL25B, PKM, HOMER2, ABHD16A, BCL2L14, TUBGCP5, ECT2, COMT, AGPAT1, C3orf62, TRAPPC14, CIMAP2, BMP15, TAOK1,
FAM171A2, ZC3H12A, SUZ12, VPS37D, NCK2, DNASE2B, DGAT2, RIN1, DYNC2LI1, PHF14, PAPOLG, FANCD2, UNKL, MISP, EIF3L, KRT5, VTI1B, MTARC1, NUDT2, ZC3H18, RNF122, ZNF143, MTARC2, ITGB7, SIGLECL1,
OR2T1, AASDH, PSMB8, SPRR3, USP37, EXOSC7, NOX4, BRK1, NARF, BCL2L13, IP6K3, CTSF, SERBP1, RAB24, EIF4E3, ZDHHC4, ZMYND11, PRR12, DPAGT1, S100A1, HSD3B2, CIRBP, EBI3, WIPI1, HAUS7,
AADAT, PUM3, NUDT9, CXXC1, ZSWIM1, GIN1, ABHD13, ARF6, POLR2H, WDR37, MED13, BRIX1, TMEM132A, EGFL7, POLE2, SETD4, METTL22, BNIP2, WDR48, TXNDC11, CDC23, GUK1, EXOC3L4, TIA1, FABP3,
IGF2BP1, PPP6R1, RPE, SDS, SULT1C2, SBDS, LRRC2, CDK5R2, UCHL3, KCNK16, AUP1, FAM110A, ATP1B1, HMG20A, APBA3, CDPF1, PANK1, RABIF, GSX2, GLB1, PLA2G1B, HNRNPDL, ZFP28, TGM4, CKAP5,
KBTBD4, THOC3, AVPI1, MAST3, ATG10, PHF23, UTP4, IL18, DYNLRB2, ACAP1, AAMP, OXSM, ETV2, DHRS11, FAM32A, EDC4, MATR3, PRPF38A, PPL, SENP1, BOD1, MUC20, FAM241B, IRF2, GAPVD1,
ST18, METTL5, CCDC22, RNF43, DCTN5, CNIH4, RBM48, TOR3A, DSN1, C1RL, COX7A2, SHOC1, AMZ2, ELP6, AP5M1, GABRB2, HEPACAM2, HAUS5, EDAR, G6PC1, RAP2A, ANKK1, BZW1, CD247, FGG,
CYB5D2, ELAPOR1, A3GALT2, ALKBH8, NOP2, BRIP1, EIF3M, TFDP1, CDX1, LRRC3B, RAB17, CHTF8, PHF10, GNL1, DHX33, MAFB, NSF, MED22, TMCO6, LACTB2, PDE6B, ORC1, CHPF2, SNTG2, NUDT3,
EPHA1, GCA, ARCN1, RBM12, XAB2, ANKRD40, CA4, RNF8, MTMR4, CHAD, CDC42SE1, SPATA6, SCAMP4, PER1, CTDSPL2, DISC1, PALM, UBR7, IDO2, NSUN2, EPS8L2, TSC2, SPMIP8, RIPOR1, MYO1A,
WDR74, RNASE1, ALAS1, MAF1, SLC25A42, CDK17, ZFP90, KANSL1, FCRLA, WDR91, NUSAP1, MUC6, SERPINB4, TBCK, TACC3, UNC79, KTI12, EDN2, TIMMDC1, PHTF2, ASPRV1, GATD1, TSPYL1, AKAP1, NOL4L,
TRIM17, DNASE1L3, PDE4DIP, CPT1C, KLHL38

Set: r9 (gustatory) part of solitary complex
